TDP-43 Proteinopathies
Homo sapiens, DisGeNET, all sources

UMLS: C2718017
Class: Disease or Syndrome

Score 0.1 to 0.3 (1):
- TARDBP (TAR DNA binding protein)

Score below 0.1, mostly text-mined (43):
IGFALS, SOD1, GRN, C9orf72, APOE, CSNK1E, ATXN2, SNCA, THBS1, VCP, TMEM106B, TPTEP2-CSNK1E, AP2A2, CAMK2A, CPT1A, CPT2, CSNK1D, GTF2H1, HTT, MAPT, MAPK3, PTK2, RRM1, PABPN1, CDC7,
ENC1, UNC5C, SQSTM1, LONP1, SIGMAR1, GPNMB, KHDRBS1, TCERG1, NUP62, PPP1R15A, CHMP2B, GLCE, DCTN4, CHPT1, SUGP1, PINK1, NIPA1, PINK1-AS
